Organism: Arabidopsis thaliana
Source: Gene Ontology annotations
Aspect: biological process
Evidence codes: IBA biological aspect of ancestor; IMP mutant phenotype

Genes annotated directly (2):
- MDO1 (telomere-capping, CST complex subunit): involved in, IBA
- WHY1 (ssDNA-binding transcriptional regulator): acts upstream of or within, IMP PMID:17217467

GO term: negative regulation of telomere maintenance via telomerase
Any process that stops, prevents, or reduces the frequency, rate or extent of the addition of telomeric repeats by telomerase.
Identifier: GO:0032211
Synonyms: down regulation of telomere maintenance via telomerase activity; down-regulation of telomere maintenance via telomerase activity; downregulation of telomere maintenance via telomerase activity
Parent terms: is a regulation of telomere maintenance via telomerase; is a negative regulation of telomere maintenance via telomere lengthening; is a negative regulation of DNA biosynthetic process
Regulates: negatively regulates telomere maintenance via telomerase
